Organism: Homo sapiens
Source: Rat Genome Database disease ontology annotations
Evidence codes: IAGP association of genotype and phenotype

Genes annotated directly (1):
- PHLDB1 (pleckstrin homology like domain family B member 1): IAGP from ClinVar; IAGP from OMIM

Disease: osteogenesis imperfecta type 23
This disease is a mild recessive form of OI, characterized by osteopenia with or without recurrent fractures, platyspondyly, short and bowed long bones, and widened metaphyses. Metaphyseal and vertebral changes regress after early childhood; osteopenia persists, but responds well to bisphosphonate.
Identifier: DOID:9002173
Synonyms: OI23; osteogenesis imperfecta type XXIII
Parent terms: is a osteogenesis imperfecta
